# decreased tRNA aminoacylation

Organism: Schizosaccharomyces pombe
Source: PomBase single-locus phenotype annotations

A cellular process phenotype observed in the vegetative growth phase of the life cycle in which tRNA aminoacylation, the formation of an ester bond between a tRNA molecule and an amino acid specified by the tRNA anticodon, is decreased. All tRNAs aminoacylation may be decreased, or the aminoacylation of one or more specific tRNAs may be affected.

Genes whose perturbation gives this phenotype (3):
- nrs1 (asparagine--tRNA (Asn) ligase Nrs1): nrs1-hmt1 (unknown, Not assayed or wild type, gel electrophoresis) PMID:29330317
- prs1 (proline--tRNA (Pro) ligase Prs1): prs1-hmt2 (unknown, Not assayed or wild type, gel electrophoresis) PMID:29330317
- sla1 (La-motif domain-containing protein): sla1delta (deletion, gel electrophoresis) PMID:28977649

Identifier: FYPO:0006251
Synonyms: decreased tRNA aminoacylation during vegetative growth; decreased tRNA aminoacylation for protein translation; reduced tRNA aminoacylation
Parent terms: is a abnormal tRNA aminoacylation
